Organism: Danio rerio
Source: Alliance of Genome Resources disease annotations
Evidence codes: IEA electronic annotation

Associated genes (2):
- tgfbr2a (transforming growth factor beta receptor 2a): implicated via orthology, IEA based on Tgfbr2 (Mmu)
- tgfbr2b (transforming growth factor beta receptor 2b): implicated via orthology, IEA based on Tgfbr2 (Mmu)

Disease: cleft soft palate
A cleft palate that is characterized as a fissure type embryopathy that affects in varying degrees the soft palate.
Identifier: DOID:0110214
Synonyms: cleft velum; cleft velum palatinum
Parent terms: is a cleft palate
